# H2722

Organism: Homo sapiens
Source: Harmonizome dataset COSMIC Cell Line Gene CNV Profiles
Set type: cell line
Association: gene-cell line associations by copy number variation of gene across cell lines
Measurement: copy number variation by microarray

cell line derived from -666 (Catalogue of Somatic Mutations In Cancer)

Low copy number (45):
ABHD14A ABHD14B ACY1 NISCH TNNC1 ABHD14A-ACY1 SEMA3G DNAH1 PPP2R2C LINC00696 RPL29 DUSP7 BAP1 PHF7 RHD HOOK3 RNF170 THAP1 MIR4469 UGT2B28 MIR876 MIR873 IFNK C9orf72 EQTN
MOB3B REXO6P LRRC19 PLAA TEK CAAP1 IFT74 LINGO2 LOC100506422 TUSC1 IZUMO3 IFNA5 KLHL9 ELAVL2 IFNA6 IFNA13 IFNA2 IFNA8 IFNA1 IFNE
